Organism: Rattus norvegicus
Source: Alliance of Genome Resources disease annotations
Evidence codes: IEA electronic annotation

Associated genes (1):
- Zpbp (zona pellucida binding protein): implicated via orthology, IEA based on ZPBP (Hsa)

Disease: spermatogenic failure 66
A spermatogenic failure characterized by total globozoospermia that has material basis in homozygous mutation in the ZPBP gene on chromosome 7p12.2.
Identifier: DOID:0070565
Synonyms: SPGF66; ZPBP-RELATED CONDITION
Parent terms: is a autosomal recessive disease; is a male infertility due to globozoospermia
